Townes-Brocks syndrome
Rattus norvegicus, Alliance of Genome Resources disease annotations

A syndrome that is characterized by imperforate anus, dysplastic ears often associated with sensorineural and/or conductive hearing impairment, and thumb malformations.

Identifier: DOID:0050887
Synonyms: anal-ear-renal-radial malformation syndrome; deafness-imperforate anus-hypoplastic thumbs syndrome; imperforate anus-hand and foot anomalies syndrome; imperforate anus with hand, foot, and ear anomalies; REAR syndrome; renal-ear-anal-radial syndrome
Parent terms: is a autosomal dominant disease; is a sensorineural hearing loss; is a imperforate anus; is a syndrome; is a Multiple Abnormalities
Evidence codes: IEA electronic annotation

Associated genes (5):
- Dact1 (dishevelled-binding antagonist of beta-catenin 1): implicated via orthology, IEA based on DACT1 (Hsa)
- Sall1 (spalt-like transcription factor 1): implicated via orthology, IEA based on SALL1 (Hsa), Sall1 (Mmu), salm (Dme), salr (Dme)
- Sall2 (spalt-like transcription factor 2): implicated via orthology, IEA based on salr (Dme)
- Sall3 (spalt-like transcription factor 3): implicated via orthology, IEA based on salm (Dme)
- Sall4 (spalt-like transcription factor 4): implicated via orthology, IEA based on salm (Dme)
